# broad specificity oxidative DNA demethylase activity

Organism: Arabidopsis thaliana
Source: Gene Ontology annotations
Aspect: molecular function
Evidence codes: IBA biological aspect of ancestor; IDA direct assay; IEA electronic annotation

Catalysis of the reaction: a methylated nucleobase within DNA + 2-oxoglutarate + O2 = a nucleobase within DNA + formaldehyde + succinate + CO2. Catalyzes oxidative demethylation of the DNA base lesions N1- methyladenine, N3-methylcytosine, N1-methylguanine, and N3- methylthymine. Can also act of RNA.

Genes annotated directly (1):
- ALKBH2 (oxidoreductase, 2OG-Fe(II) oxygenase family protein): enables, IDA PMID:22532610; IEA; IBA

Genes annotated directly: enables, IBA (4):
AT1G11780 AT3G14140 AT5G01780 AT3G14160

Identifier: GO:0035516
Synonyms: 2-oxoglutarate-dependent DNA demethylase
Parent terms: is a 2-oxoglutarate-dependent dioxygenase activity; is a DNA demethylase activity
